# gga-miR-6706-5p

Organism: Gallus gallus
Source: miRDB v6.0
Method: targets predicted by MirTarget, scored from 50 to 100; a score above 80 is most likely real

Predicted targets, score 80 to 90 (149):
ZFAND5, ABI2, PDZRN4, LIFR, TMEM240, HERC1, ADGRD2, PTPN14, EIF4E, SLC16A9, OFCC1, HOXD11, LAMTOR1, CDA, CEP85L, OLFM3, ADARB2, RDM1, RTCB, INCENP, VCAM1, KLHL31, TCF7L2, ADCY7, TTBK2,
CENPS, OVAL, SORBS2, ARPP19, HRASLS, PLEKHG1, TGFA, TMEM182, HTR1E, BEND7, PIGA, KLRN2A, TGFB2, NDUFS1, PQLC1, NRF1, FDX1B, RAD51AP1, TTC3, FIGN, LOC101748353, TMEM231, MBNL2, CFAP300, LURAP1,
VGLL3, FGD6, SLC30A10, DESI1, NPR3, INSYN2B, TWIST2, SPRY3, RLF, LRRC14B, GNB4, CBP1A4, SUSD6, NTRK2, WIPF1, ITM2C, TMEM50B, ATP2A3, HVCN1, NUMA1, SUCLG2, TRMU, CYTH1, FAM13A, SLC4A8,
MRRF, PPP2R2C, SLC9A3, CADM2, PNOC, MKNK2, MLEC, ZNF385D, RCSD1, NEDD4, CNST, MYH10, HERC3, MLK4, PAIP1, PCASP1, TMEM165, SEPTIN6, LOC426615, MACROH2A2, NEO1, CBX8, LOC101750112, COMMD10, MAPK13,
CDS2, LRIG3, C8orf59, ACTN1, ENTREP2, BPGM, ERP44, PLPP4, RGS13, SLC15A4, TMC5, INSIG2, SRSF2, EPHA2, CNNM2, DET1, APH1B, RNASET2, E4F1, NUDT13, ZDHHC15, NUDT19, CLCN1, RAB35, CAMK2D,
LRATD1, TM9SF3, MB21D2, ACTR1A, CXCL12, HMCES, SCD, CA3, NCOA2, SLC35B4, KCNK9, P2RY2, SEMA6D, ZBTB42, NECAP1, AAR2, PPP3R1, NCKAP1, LOC101747367, FOPNL, SMARCA2, RSPO4, TNFAIP8L1, SMG1

Predicted targets, score 90 to 100 (61):
- DUT (deoxyuridine triphosphatase)
- HRH1 (histamine receptor H1)
- RBM12 (RNA binding motif protein 12)
- ONECUT2 (one cut homeobox 2)
- LGALSL2 (galectin like 2)
- CEP97 (centrosomal protein 97)
- SLC35G1 (solute carrier family 35 member G1)
- NXPH2 (neurexophilin 2)
- COL19A1 (collagen type XIX alpha 1 chain)
- VAMP7 (vesicle associated membrane protein 7)
- CPEB2 (cytoplasmic polyadenylation element binding protein 2)
- AK4 (adenylate kinase 4)
- TSHZ2 (teashirt zinc finger homeobox 2)
- KCNK2 (potassium two pore domain channel subfamily K member 2)
- PSD3 (pleckstrin and Sec7 domain containing 3)
- MMRN2 (multimerin 2)
- BNIP2 (BCL2 interacting protein 2)
- TTYH3 (tweety family member 3)
- TBP (TATA-box binding protein)
- EPHA3 (EPH receptor A3)
- HDGFRP2 (hepatoma-derived growth factor-related protein 2)
- PLXNA4 (plexin A4)
- RRAGA (Ras related GTP binding A)
- THRB (thyroid hormone receptor beta)
- GPR157 (G protein-coupled receptor 157)
- XKR6 (XK related 6)
- POMGNT1 (protein O-linked mannose N-acetylglucosaminyltransferase 1 (beta 1,2-))
- CACNB4 (calcium voltage-gated channel auxiliary subunit beta 4)
- HTR4 (5-hydroxytryptamine receptor 4)
- UBN2 (ubinuclein 2)
- HNRNPU (heterogeneous nuclear ribonucleoprotein U)
- AMD1 (adenosylmethionine decarboxylase 1)
- FLRT2 (fibronectin leucine rich transmembrane protein 2)
- HEPHL1 (hephaestin like 1)
- CDC42SE2 (CDC42 small effector 2)
- NPTN (neuroplastin)
- PLCXD3 (phosphatidylinositol specific phospholipase C X domain containing 3)
- C12orf75 (chromosome 12 open reading frame 75)
- PAPD4 (poly(A) RNA polymerase D4, non-canonical)
- SET (SET nuclear proto-oncogene)
- SOGA1 (suppressor of glucose, autophagy associated 1)
- CEP250 (centrosomal protein 250)
- TMED11 (transmembrane emp24 protein transport domain containing 11)
- FHL2 (four and a half LIM domains 2)
- ERBB4 (erb-b2 receptor tyrosine kinase 4)
- SERTAD4 (SERTA domain containing 4)
- CYP26B1 (cytochrome P450 family 26 subfamily B member 1)
- PREX2 (phosphatidylinositol-3,4,5-trisphosphate dependent Rac exchange factor 2)
- SLC1A2 (solute carrier family 1 member 2)
- PPP4R3B (protein phosphatase 4 regulatory subunit 3B)
- SLC1A1 (solute carrier family 1 member 1)
- CEBPG (CCAAT/enhancer binding protein gamma)
- VWC2L (von Willebrand factor C domain containing 2 like)
- NMT2 (N-myristoyltransferase 2)
- PAPOLB (poly(A) polymerase beta)
- RNF6 (ring finger protein 6)
- LOC416622 (transmembrane protein 180-like)
- NCOR1 (nuclear receptor corepressor 1)
- TMEM174 (transmembrane protein 174)
- CD82 (CD82 molecule)
- ANGEL1 (angel homolog 1)

Transcript models since retired from RefSeq, score 80 or more (166):
XM_004946810, XM_015285571, XM_015287606, XM_015285591, XM_015280618, XM_015282511, XM_015285154, XM_015291482, XM_015278314, XM_004938271, XM_015300384, XM_015275147, XM_015285595, XM_015285827, XM_015291879, XM_015276069, XM_015288348, XM_015278930, XM_015293054, XM_004940450, XM_004938514, XM_004946815, XM_015276057, XM_015285573, XM_015280865,
XM_015291479, XM_015278826, XM_015285580, XM_015291947, XM_015299764, XM_015286992, XM_015291508, XM_015291477, XM_015285577, XM_015291472, XM_015276078, XM_015284806, XM_004942662, XM_015277567, XM_004946947, XM_015284065, XM_015285152, XM_015284485, XM_015284047, XM_015286994, XM_015289435, XM_015291941, XM_015287475, XM_015279053, XM_416924,
XM_015283863, XM_015276088, XM_015291480, XM_015275149, XM_015291940, XM_015278929, XM_015292406, XM_015278931, XM_015291483, XM_015295682, XM_015275987, XM_015281326, XM_004942027, XM_015285598, XM_015278928, XM_015278933, XM_015291476, XM_015288349, XM_015285585, XM_015290266, XM_015294299, XM_015280086, XM_004935987, XM_015291930, XM_015291481,
XM_015287663, XM_003642612, XM_015293076, XM_015285583, XM_004946817, XM_015291945, XM_015291475, XM_015275933, XM_015300383, XM_015286067, XM_004942023, XM_015285582, XM_015276082, XM_015285574, XM_015288548, XM_015277054, XM_015288892, XM_015285584, XM_004942427, XM_015273923, XM_015285597, XM_015281323, XM_015285587, XM_015289445, XM_004942024,
XM_015285599, XM_015286990, XM_015278496, XM_004936179, XM_015294874, XM_015294540, NM_001031443, XM_015291478, XM_015274672, XM_015293053, XM_015290560, XM_015285579, XM_015284279, XM_015291942, XM_015294541, XM_015276061, XM_015285588, XM_015278932, XM_015288555, XM_015285575, XM_015276047, XM_015288236, XM_015286995, XM_015277926, XM_015276084,
XM_015275148, XM_015285589, XM_015279006, XM_015285576, XM_015287604, XM_015288556, XM_015291944, XM_015277927, XM_015285578, XM_015288813, XM_015291931, XM_015291474, XM_015276203, XM_015277557, XM_015285572, XM_414141, XM_015281325, XM_015285153, XM_015285826, XM_015285581, XM_015285570, XM_015288597, XM_015287395, XM_015284062, XM_015276923,
XM_015287594, XM_004935980, XM_015284709, XM_015295382, XM_015293052, XM_015275146, XM_015287605, XM_015291943, XM_015291484, XM_015288554, XM_004937324, XM_004935981, XM_015279041, XM_417073, XM_015291937, XM_015284708
